Curated Gene Ontology annotations of one organism
Evidence codes: ISS sequence or structural similarity

host cell nucleus (cellular component, GO:0042025)
- P24597 (Large T antigen): located in, ISS
- P24595 (Major capsid protein VP1): located in, ISS
- P24598 (Small t antigen): located in, ISS

3'-5' DNA helicase activity (molecular function, GO:0043138)
- P24597: enables, ISS

ATP hydrolysis activity (molecular function, GO:0016887)
- P24597: enables, ISS

Organism: Kilham polyomavirus
